PPARD 21283829 ChIP-Seq MYOFIBROBLAST Human
Homo sapiens, Enrichr library ChEA 2022

Study: PMID:21283829
Set type: target genes near binding peaks of a transcription factor in ChIP experiments
Resource: https://maayanlab.cloud/chea3/

Genes (2749):
PTAR1, EPB41L3, ASB7, MAL2, VPS13D, RAPGEF5, CHST3, SLC41A1, STT3A, FN3KRP, TEAD4, KCTD6, NPLOC4, BAIAP2L1, BHLHA9, DBT, LIMD2, RAD51AP2, FASTKD3, ABCA1, APH1B, PTPRT, DYRK3, RDH14, PRLHR,
PRMT2, GBE1, FARSA, STK32B, PLD1, BLZF1, RAB3B, NSUN7, POFUT1, RNF168, BSCL2, GLRX3, TSPO, TBC1D24, ERAL1, DDX27, SCN9A, CHD7, EIF3D, FOXK2, CA12, MXRA7, UBC, NACC2, STK17A,
MESP2, CXXC4, CSMD1, HRH1, TRAF3IP2, DYNC2LI1, SLC27A3, DDX59, CMKLR1, TMX3, TULP4, BCAN, GALM, CAPZA3, ZNF354A, RSPO3, PLEKHB1, CCNH, CD33, CDC27, SSBP4, ASAP1, ZCCHC24, NDE1, KCNK2,
WBP4, DNAJC4, CIB2, DDI2, CNN1, ZNF354C, SH3BP5, TACC2, RALGDS, ABHD5, PARM1, FAM110A, PCBP1, TAGAP, DPM1, MYL9, EIF3F, ZDHHC14, PTPRN2, MRPS24, PLOD2, HNRNPL, CDH19, TPX2, ZNF365,
GSDMC, LAMA4, CHMP4B, PRKACG, NEB, RAB11FIP5, TPO, VCAM1, MYO18B, PDE9A, FBLN1, ZIC3, ELP3, RHPN1, ZBED5, POU2F3, HS6ST1, SEPSECS, MACROD1, RASEF, INF2, FBF1, SFRP2, SLC40A1, PRR5,
MCHR1, TIAM2, TNNT1, TRIO, SAMD5, SNX29, TINAG, PCDH20, SH2D3C, RGS17, TNS1, PPP2R2B, DEXI, N4BP2, ANO5, TSEN2, DDIT4, SHC4, MRPL15, LRFN5, IRGC, SYT10, POU4F1, ANKRD30A, SORCS1,
DACH1, HINT3, CARD8, ARL4C, RHOF, FLT3LG, MED18, WEE1, TP53BP2, ELL, NFAT5, ARIH2, NR3C1, ABCD3, SLCO5A1, CNTN6, POLR3B, ZNF639, LMNA, CDC42EP1, CDH9, DLX5, MSL1, SEC22A, CELF4,
SCNM1, MSI2, GLIS3, SPAG16, DUSP14, REEP1, ZEB2, SH3BP4, MRPL52, LOXL2, PENK, RPA4, MRPL34, MRPL13, ITGA8, SQSTM1, SUSD2, IL6ST, NUTF2, SLC25A26, SLC44A3, IFRD1, NFX1, RIN2, TPRA1,
CENPW, CLK2, RGS2, SLC10A3, GUSB, SLC25A28, ACAT1, NMBR, PCNP, ASB3, PNMA3, DYSF, PEG10, WDR36, NFATC2, PDZRN4, TOB2, PAX6, SCARB1, GLCCI1, SLC16A11, CLRN3, IRAK1BP1, SAXO6, BNIP1,
GNAI1, PCBD2, RAD52, PPP5C, ST6GAL2, USP42, BCAT1, BET1, MBTD1, WDR81, CCDC18, FSTL5, LRRC10, CARD10, PGF, TMEM123, ARHGDIA, TRA2B, LDB2, GRIP2, GPR87, SHC1, BCL2L13, RNASEH2C, FANCC,
KCNH8, SLC31A1, CSRP1, GRXCR1, P4HA2, ZC3H12C, FMN1, RWDD3, ATXN7L2, TCHP, CPA1, ATG7, IK, YPEL3, TSPAN4, ARL4D, NEU3, CDK5RAP2, GGA3, DCLK2, COLEC11, CHMP7, APOL3, RUSC2, SEC24A,
TFB2M, PLEKHA7, PAX5, CHEK2, BCAS1, LRGUK, HPR, KLF11, PRDX2, CD52, NACA, MAT2B, MAPKAPK5, ZFHX4, SPRYD3, ZNF33B, ZMAT3, CHST1, VGLL4, TOR1AIP2, ACO1, FURIN, ZFP36L1, SEMA3D, PDCD6IP,
MCTS1, SKAP2, CBX6, FAM43A, LARP7, ADAM2, SMAD3, TKTL1, MED14, SACK1B, FHIT, ATP8B1, IFNAR1, KYNU, LBP, CCDC85C, HSF2BP, GNPDA2, MCOLN2, DNM1L, SNX5, BRAP, NOS1, ASCL4, CSTF2T,
NRP2, RBMS1, HSP90AA1, OSGIN1, IMP3, SEC22B, POT1, NUFIP1, ZG16, ARFGAP1, UST, PDZD2, WDR41, SACK1D, KLF6, SPTLC1, TMEM170B, CDK9, AMN, HABP4, TFAP4, KCNU1, ZBTB46, GTF3C5, GTF2E2,
THEM5, MORC1, YWHAZ, MKI67, AMOTL1, ANTXRL, PTX3, TOMM7, TRIB1, BTBD9, PET117, IRX1, ERCC4, KCTD7, UBE2V1, FOXE1, LRRC7, TUBD1, SAT2, NPHP4, CPXM2, SMARCD3, PHLDB2, NUP214, ZBTB10,
GMDS, SERPINH1, SYT2, PPCDC, ZNF629, FRYL, HTR1B, MATN2, PIAS4, PHKB, SOCS7, POFUT2, CAPZB, LPCAT3, CDKN2B, TXNDC15, TGM6, NRG1, KCNK18, FLNB, CSNK1G2, SEC14L1, TBC1D28, FAM114A2, FARP1,
PCOLCE, L1TD1, MRPL44, SMOX, GAS1, HSF4, BDH1, PCMTD1, BTBD19, JUP, OR5P2, MTNR1B, ZNF655, SLC30A3, FLRT2, COL5A1, SLC67A2, PSD3, RRAS2, IFI27L2, UBXN7, DDX1, TMEM106A, TSC22D1, NUP37,
CDK1, SLC25A10, SLC39A7, HMGCR, CDKN1A, ALKBH5, WNT7B, BMPR2, ATP9A, CTSB, KLF12, ATAD2, NPBWR2, MEOX2, POU5F1B, EFEMP1, LRRC70, ANKRD50, VEZT, KANK1, CREBBP, POLR1B, SPRED1, PLXNA2, ID1,
SPTY2D1, TPD52L2, NT5C2, GTPBP3, SSR2, RAD51C, SLC4A3, DLEC1, TGIF1, NCAPG, PAQR5, MYL4, FILIP1, LYPD6B, FBXO11, CCDC117, PDE4DIP, SLC18A2, PCDH18, TOMM22, B4GALT5, IGFBP3, PAX3, ZBBX, RGS21,
CRB2, SERPINF2, NDUFA8, BMPR1B, KCNT1, ANKRD7, CDV3, FRY, TANC2, REPS2, USP30, INPP5K, MED22, UCP2, ZDHHC4, PEX19, LGALS1, ACTN4, PKNOX1, THSD7B, LTBP3, BCL2L14, SERBP1, SP6, PCDH9,
HTR3D, RXRA, CIAO1, GPM6A, UNK, IGLON5, ALDOB, RIPK1, ZNF605, PTBP1, RARA, CSDC2, COQ10A, CAV2, RIOK2, FBXO31, CREBL2, DRD1, CDC14C, FRG1, GLI2, NDST1, CUL2, SIRPB2, RYR3,
SOHLH2, LIN28A, ECHS1, CHRM2, DNAH12, PLCB4, RSPO1, SLC24A2, SH2B3, ITGA11, EIF3K, NKX6-2, DCAF5, LIMS1, TAF5, HSD17B6, LHFPL2, MXI1, TBC1D8, TTL, NPTX2, SIGLEC5, SVIP, SLC8A2, POU3F3,
WRAP53, GNA15, ATXN3, CTAGE1, OR6C3, SNTG1, RAC3, PTAFR, COL6A1, GJB7, IER3IP1, AKAP8L, EEF2K, TINAGL1, KLF3, PLXDC2, ZNF862, ZYG11A, PRDX4, ACADM, FAM53B, ZCCHC8, ZBTB38, SAMHD1, BBS9,
RHOB, CCDC12, EZH2, SEMA3C, LEPR, PRKACB, IER5L, OPRL1, PSMB6, MRPL1, DNAJB4, CRH, SPTBN4, SSBP1, TBL1XR1, VSIG10, PGRMC2, PSCA, PHF5A, IGF2BP1, DACT1, MRM1, PALB2, POSTN, CNIH3,
DDX42, RAD23B, MAF1, VIT, GJD3, VAV2, HPS6, CITED2, FOXN3, ZNF703, LRRC8A, INSM2, NCEH1, SLC12A9, TP53AIP1, COPS6, MGMT, LMX1B, TNFSF15, SLCO3A1, NFIA, SNX19, ISL2, SORBS2, LHX2,
IFT54, CROCC, CPA2, YJEFN3, GLO1, AQP7, CREB3L1, MECOM, MYLK2, BICD1, ARL4A, ALKBH8, NUDT15, CDCP1, DRAM1, LYZL1, RAPSN, LXN, ERGIC1, NAIF1, FAAH, MARK1, MYB, ZC3H14, TMEM213,
NDFIP1, SNRNP27, MMP2, ROCK1, TCF7L2, CCDC148, GPC5, RPL22L1, DPH5, TNFRSF1A, NEDD4L, ELOVL3, AMIGO2, CRY2, WDFY2, AACS, TBCE, XPNPEP1, ADM, COL27A1, DMRTA2, SLC13A3, LIN7A, FRMD4A, PPM1B,
ZMAT4, CAB39, VIPR2, IRS1, BAIAP2, NRG3, PTPN2, PTBP2, TTC12, NSMCE4A, CTNND2, ZMYM5, ZMIZ2, POLK, AKNAD1, TCF4, UBE2G1, TSPAN9, SP1, CNKSR3, STT3B, TSHZ2, PNPLA8, ACTL7B, CNPY4,
MUSK, SMURF1, KIAA1958, CCDC107, GNG7, ABCB11, GLP2R, REPIN1, KIF11, PIKFYVE, RAB33A, STX3, ADRA1A, GRM7, TCEA2, PGAM1, RCOR1, DOCK11, MYC, SERPINE3, NKAP, AMMECR1, MLANA, DCX, ZNF516,
NANP, COXFA4, TBXAS1, HES5, RTEL1, KDM6B, HNF4G, AK3, SPESP1, PBX1, ARL5B, CAB39L, YWHAQ, POLN, UCHL1, HNRNPM, POGZ, PLD2, PPIF, PSAT1, THADA, ASCL1, YTHDF1, GDNF, ZNF385B,
RECK, CD180, ZNF337, SEMA7A, RBM43, CD7, MINPP1, STAU1, HMBOX1, CSF3R, SLC38A2, SLIT1, SERPIND1, SRPX, SRGAP1, SETD7, PTGER3, FOXG1, DSTYK, HDGF, TTN, CHPF2, SLC19A1, AGK, TULP1,
CCNYL1, FAR2, SH2B2, MCCC2, SUN1, DYNC1I2, TC2N, BLVRA, NECAP1, ACAA2, FGFR2, RNF24, CBLB, AP2A1, MBL2, STK32A, ETFA, NKAIN2, TARBP2, LRRN4, PMP22, SLC25A22, ELAC1, ITGA2, EXTL1,
OAT, LMTK3, BSG, RBM44, FGGY, ARRDC4, RALYL, FOXA1, KIF3C, MATN1, RHOD, EFHD1, PMVK, MRPL14, GHITM, ITPRIPL1, SNTN, EIF2AK2, LBH, FGF22, PPP1R3A, OSTN, HCN3, ZNF511, MAP2,
KLHL8, PWP2, OSBP, CHCHD5, SEC24C, ORMDL3, OGFRL1, SV2B, NADSYN1, ENY2, APLF, MADCAM1, RIC8A, SLC23A3, CDH12, HAX1, TJP2, TUT1, CDHR3, E2F8, CPXM1, PKN1, SLC4A4, PIM3, GALR2,
ACTG1, VCL, TACR3, ABCC6, TUBB6, MCF2L2, BCL9L, OPA1, CCDC59, USP3, MTUS1, SCARF1, FIGLA, CAPN2, SEC61A1, POU2AF1, RBPMS, ADH5, ZCCHC4, TNFRSF19, CRYBB1, ARTN, TOMM20, IFT81, CYB561D1,
EXO1, KRT18, RAD17, SAMD7, RFPL4B, CFAP144, SI, ITGAV, CHEK1, CCL21, REEP3, GALNT6, CLDND1, SCP2, SNRPD3, FGFR1, SDK1, CAT, SP9, EFNB2, RNF111, AFF3, EDIL3, CELA3B, CLDND2,
HOXC11, GPR78, SLC39A11, BCL7B, TNRC6A, PVR, MMD, KCNJ6, MYO1B, ZNF706, MICAL2, FBXW2, AGAP1, TMEM14A, CWC22, TFAP2C, DCT, DCAF12L1, OR1L1, CDH10, CCDC54, LRRN1, METRNL, ABCB8, TMEM71,
AHNAK2, IFT122, IL12A, CCDC14, PCDH7, KDM1B, ZNF250, XIRP2, CCND1, NAA38, TBK1, STRADB, EPB41L1, TRIM37, RGS10, LNP1, PRRG1, PPM1K, SALL1, WBP2, LYST, RIPK2, TCN2, NUDT5, RHCG,
FNDC3B, PACSIN2, OXSR1, GNB1L, CBR3, BCAR1, THRB, CDH8, LYRM1, ZSWIM2, GNAT3, PRCC, EFR3B, SREBF1, UXT, DEDD2, TLR5, RPTOR, SOSTDC1, BARHL1, FBXW7, MRPS2, ZNF707, ABL1, GNB5,
CPNE5, KBTBD7, SLPI, PAFAH1B1, SLC14A2, ITM2C, SNCA, VGLL3, ANKRD36, METAP2, BIRC5, WDR11, NDUFC2, ZFP36L2, DNMT3B, SHISA4, RASA3, INSIG1, EPHA3, CLDN10, EPB41, MIER2, GPR180, RP1L1, MAP7D1,
TM2D1, ABHD4, RHEB, OR11A1, DUSP5, ASF1A, EEA1, CREB1, TALDO1, CRABP2, RHEBL1, PRKCE, GPD1L, MRPS16, KIF1B, PLAC9, NAA20, SARDH, SNX9, ICOS, CCNC, PRSS36, TYRO3, RCAN1, PIK3IP1,
CDC16, TXNIP, SLK, PPP1R3C, EFNA5, PRKAG2, SLC15A2, HEY2, PLIN2, ADRA1D, CD109, TECRL, PITRM1, PIK3R4, BOLA3, SYT4, ELAC2, SLC43A3, ZNF283, B3GALT2, WDR53, THBS4, GALNT13, FAM50B, SLC26A7,
UAP1L1, TMEM222, CBX5, POLR3F, ZNF18, PKD1L3, SLC35B4, KDM1A, MAGEF1, NRARP, ZBTB42, ATP6V1F, RTN1, MAP1LC3B, ATF7IP2, ELFN1, CNTNAP2, COG2, TSC22D2, SPRY2, TLR10, AIFM3, AADAT, COMMD2, FBXW8,
CLASP1, FAM124B, MFSD1, UBR4, DAP3, PDE5A, DNAJA3, EBF3, TMEM79, ZNF708, PTEN, MUC21, SDCBP2, SLC16A3, LANCL1, ETS1, RBM15B, SH3GL2, SIRPA, UGT1A8, DNAJC1, DPYD, COL20A1, ADCK2, QPCT,
RABGGTA, SLC25A36, CCDC28A, DHX35, ZNHIT1, EED, WDR7, CA6, FUT9, PRUNE2, PTDSS2, FUT1, SNUPN, PHLPP2, HOXA9, BOK, TWIST2, PEX11A, TRIL, PCNA, CTNNA3, RUNX1, SOCS6, RAB35, ANO10,
RHBDL3, RAI1, ANKRD2, TMEM74, CDH4, TRIP10, VKORC1, GPR149, ASB6, CHKB, CAPRIN2, CACNB4, TPCN1, RDH5, TSEN34, SLC10A2, JAK1, LEO1, DMRT2, MYOM2, PRR15, ZFP64, BEST3, IRS2, STX17,
B4GALT6, DYNLT1, SFMBT2, LIMD1, TTC32, GLCE, SLC22A16, ACVR1, EFCAB9, IQUB, OASL, PDE8A, SSB, PPP4R4, UPK2, TNFAIP2, DHX37, SPATA19, PRKCQ, PAPPA, DNAJB5, RPS16, XPO7, NPAS4, ABCD2,
ANO6, SLC2A10, ANXA1, CCDC62, SEC23A, SLITRK6, HSPA12B, SNRPC, CHORDC1, HMGB4, CCDC34, SSBP3, ARMC9, ZNF287, INTS1, GMCL1, CD44, RPL11, NUBP1, BCL11A, PCBP3, RPS27L, ZNF140, TMEM44, ANKRD6,
GNL3, PDGFRA, FOXK1, EBF2, TNIK, HSD17B12, GNAI2, SKI, ZC4H2, ZNF717, SRRT, CELF6, GALNT4, MYADM, ARAP2, DCUN1D1, BCOR, ARHGAP23, RIBC2, CDH2, RARRES1, PLXND1, GLI3, MYL7, ADA,
ANGEL2, QSER1, DNAH2, LRRC4C, MBNL2, MLYCD, ANTXR1, MAP2K6, QKI, DTWD2, TOR1B, TADA2A, PARP6, HYAL3, TMEM154, LETMD1, CCDC63, PRICKLE1, MSC, ZBTB20, PRDX1, DCN, AKAP5, NOL6, EPPK1,
BRDT, BCCIP, MPHOSPH9, COL6A2, POU5F2, STAC3, ORAI2, POP1, ARHGEF10L, VWC2L, CFH, DDHD1, ELP2, GPR107, DNAH9, ABCB5, AFAP1L2, IRF9, B3GAT1, MYLK, KIT, KCNMB2, DSEL, ADAM12, MEIS1,
NR1H3, WDR86, MRAS, HTR3A, CASK, SLC23A1, DUSP10, CUEDC1, KCNS3, ZNF331, ZMIZ1, PKD1L1, LTBR, VAMP2, TSEN15, OPCML, ANO3, THSD7A, ARL6, S100A6, PNPLA1, TIMCC, SLC35E1, EFR3A, YY1,
ABHD6, CCNL1, HMGXB3, FKBP8, FAR1, BCHE, POPDC1, DNAJC10, SACK1A, RPL5, CYP17A1, ACADVL, SORL1, FCHO2, RANBP3L, FAM181B, UGCG, FZD1, TCF3, LTA4H, EIF2S2, UBE2N, MANEA, YWHAG, MB,
MYL10, ATP6V0D1, TCF15, BCAT2, BASP1, KATNAL2, GCG, TLE3, RANBP1, NR4A3, TXNDC2, SCG2, STAU2, PRPF31, FAM9B, TRH, AP3B1, OPRD1, SMC4, ATP6V1G3, LAPTM4B, ABCC8, MYO7B, SPR, ZNF789,
TMEM164, PSMD2, TBC1D12, TRIP11, GALNTL5, RPAIN, SNX16, UBE2T, NOAZFP, TMEM229A, ITGA4, PKIA, RHOBTB1, DIS3L2, SH3GL3, ACSL5, NAGS, MESP1, MYOM1, CORO2B, NR4A1, LLGL2, TBC1D2, ZDHHC19, TFEC,
YIPF6, GLIPR2, UBASH3B, CEP120, SRC, LSM10, ARHGAP29, RPS20, TGS1, EARS2, FBXO46, SLC25A33, WNT10B, KCNK13, USP14, ZCCHC7, CYP2A6, TEF, ZNF254, SFT2D3, SORBS3, SLC20A1, TMEM51, EMG1, GFRA4,
SUCLG2, PPFIA2, CXCL12, ZNF827, MSMB, GPATCH2, KCNT2, HOXC6, S1PR1, MRPL12, STEAP3, COL24A1, TMEM140, ETAA1, UBE2Q2, MAGEA4, ARHGAP20, AKAP12, TOP1, TLE4, EIF5A2, GTF2I, HES1, NUP50, IQCH,
FOSL2, DMRTA1, HMOX1, RPL15, YEATS2, LIPG, SLC45A1, CLPTM1L, EXOSC9, AADACL4, GADD45A, EVX1, ARL8B, CXCL17, MAK16, SRCIN1, MSH3, OIT3, DUSP23, DTX3L, PRMT5, STXBP2, RPN1, UNC80, EPHB3,
MRPL41, ZCCHC3, CTNNB1, PTGES, WNT4, OR2AT4, FAM171A1, PLAA, CYTL1, SAMD3, IFFO2, ARFGEF2, IGFBP7, TMEM53, APTX, ZDHHC21, APOL6, SEMA3A, LRRC56, GALNT5, MBD2, PABPC4L, TGFBR2, PXN, CAPN1,
TMEM40, SLC7A14, SCGB1A1, HDX, SCAPER, PACS2, PPRC1, PRKCB, VWF, HAND2, MED15, TMEM72, NANOS1, RAB19, SNAI1, ADAMTS4, MKRN2, HADHB, LPIN1, PTMA, PRDM1, GMPPA, RAPGEF2, NRP1, COL18A1,
DAO, NFYA, KCTD20, EIF3B, GNG12, LRRC40, CLVS1, MCM6, LYRM2, BPTF, NRK, IL10RB, AQP3, GABRA5, HSP90AB1, ZNF615, NEXN, ABCA13, HSPBAP1, IFIH1, KLC2, UBE2W, CACNA2D2, GTF3C2, DNAJB6,
SCAI, ENOX1, TBX3, RALBP1, TOM1L2, SVEP1, KRT82, TGFB3, UNC45B, NEURL3, ZC3H7B, GC, SALL4, HERC1, HSD17B4, LIPJ, MACROD2, RND3, ASGR2, DGKH, PPP1R16B, PRKD1, CALY, SSR3, TRAK1,
CKAP4, DKK2, PERP, PRKAA1, MPI, GFRA1, ZNF444, ID3, GPRIN2, S100A9, TUB, PLS3, TBC1D9, LSM5, SLC8A1, GNB3, NAV3, LRRC14B, YIPF1, MLLT3, VPS37D, IMPA2, B2M, PRMT7, ZRANB3,
ID4, CYP26B1, FHOD3, RPRM, MAP1B, NPY, ABR, TMEM212, SFXN1, B3GNT7, ZZEF1, FOXP2, MRPS6, TM9SF4, CAGE1, KLHL38, KIAA1755, ATP6V1H, MRO, SLC22A7, IMPG1, GBX2, BEND6, FOSL1, IMPACT,
RPS3A, DPY19L4, PTH2R, TCF21, PLEKHG3, KCNC4, ASS1, PIAS1, STOML1, CDC23, MCTP2, SEMA4A, PTP4A3, HNMT, VPS37B, DNAH14, MEF2C, CDK2AP1, SPNS3, DBI, TRAPPC5, HSF2, SLC22A5, ANGPTL4, ARHGAP1,
SLC15A3, FAM117B, GAPVD1, EVL, PHLDA1, VAC14, GABPA, CCL2, YBX2, CDK8, PIM1, RYK, PTPRG, AKAP10, PRKAR1A, CEP55, FIBCD1, BMF, TNS3, SLC45A4, NELL1, MTSS1, CHD2, CMAS, PTPRM,
SMARCD2, AKAP9, REG4, TBX2, STRA6, ZNF26, NOL9, CLEC3B, CGREF1, ZNF79, TOR2A, LDHAL6B, CCR4, TOP3B, ARL3, STX5, ZIC1, ZCCHC14, ZHX1, GJA8, RPS6KA3, DOT1L, MED7, GABRA2, TP53INP1,
CWH43, BACH2, SLC16A7, HPSE2, RRN3, MEOX1, RNF2, GPR176, ROBO4, TMEM26, ARHGAP15, BCAS4, HHIPL2, KPNA5, PROCR, AMBP, DHX30, FOXL1, WT1, ALDH1A3, HTR7, ELOVL7, EIF3A, DRAP1, DTNBP1,
SLC38A1, KIFC3, ENPP1, CASP2, CDK15, VCP, BUB3, TANK, TDP1, PRPF39, CTNNA1, PSMD14, SCD5, MEF2A, GAA, WNT11, ANKRD9, SYNPR, SLC44A1, RPLP0, THRAP3, UNC5D, CLCN6, RAB3IL1, SOCS3,
PLEKHA8, ORM1, TPRG1, NCOA5, CYTH4, TANC1, GSTP1, MMACHC, FEZ1, RNF14, KIAA2013, CANT1, NEK10, UBE2E3, NLGN1, TMEM135, LRRTM3, GOT2, GDF15, DDX25, NBAS, BPI, KDM4C, PRKCA, JUN,
GIT2, RAPH1, TGFBI, TSNAXIP1, E2F7, LRIG3, CCDC83, POLE4, PCNT, FGF8, CELSR1, STAG3, LPCAT1, NFKB2, MMADHC, ENDOU, KCNJ16, MRPL33, TSPAN8, RRAGA, DNAJC12, DENND5B, GRINA, IFNA14, ZBTB37,
ZNF277, CD99L2, SRD5A3, BAD, NCAPH, SLC16A14, MTIF3, PNPLA6, PPP1R15B, CASP7, POU2F2, HACE1, MTCH2, SS18L2, RBM33, PIAS3, SEC11A, ADARB1, NTM, ZP4, DCAKD, STIM2, SLC38A4, ZDHHC1, DCTPP1,
COPG2, HEATR5A, PREX1, BMPER, CSNK1G3, TGIF2, ALDOA, SLC17A5, PREP, SPTBN2, COL4A2, GOLGA7, VN1R5, CENPB, PDLIM1, GJA5, ZNF385A, TMEM62, KRT84, DNASE1L3, ZNF521, BCL6, CACNA1B, PHF20, AQP9,
CARTPT, ITPR3, PRNP, ADAMTS20, BHLHE40, DLGAP4, ENO3, STK11, HNF1B, ROBO2, IFIT2, ATF7IP, USP15, LY6K, TAL1, ZNF438, AMY1C, LRRC61, MRC2, MARCKS, POC5, TEDDM1, DGCR6L, IMPDH1, ST18,
HCCS, E2F6, LRRCC1, AUH, CLIC4, ZBTB2, TBC1D22A, FIG4, JUND, HES3, SVIL, CCL24, LARP4B, PKDCC, SNTB1, RERE, HIVEP3, NPY2R, WDR48, CCR8, ERRFI1, MTMR3, SLC12A8, ZEB1, ZNF235,
GNAL, OTOS, CYTH3, SPRED2, LEKR1, TMEM70, BANF2, LASP1, RAP1GDS1, SNX11, ALDH18A1, SEC31A, CALHM2, ZNF174, SIM1, LDLRAD3, OTOL1, ZNF367, QRICH1, PAM, GSDMD, PRDM11, SH2D4B, KCNAB2, ELN,
HDGFL1, ZSCAN2, NEK6, DLAT, RNLS, FCN1, NIPAL1, CHD9, SLC35D2, NBEAL2, C2CD3, ZCRB1, SETD1B, BDNF, NFATC3, VIM, PDLIM4, TLR7, FOXO3, GUCY2F, AGPAT5, BTG2, TSPAN15, PI4KB, SYT1,
RRP1B, ITPA, IL20RB, PRR20A, FBXL7, WFDC6, TIMM22, WDR1, RGS3, LIPE, PAICS, ASCC3, KY, ZNF697, GLUL, FAM13A, HLA-G, DNAH11, CARHSP1, DIRAS2, LONRF2, UBE2D4, LRRTM1, CAP2, STEAP2,
NTN4, POM121L12, SLITRK3, HSPG2, FAM110B, AKIRIN2, DDX10, HLX, RABGAP1L, ATP8B2, ARPP21, OSBPL6, KIAA1614, TEK, FABP5, MARK2, MRFAP1, MPV17L, POP7, GPR171, KLF4, CALM2, PIK3CG, IGSF11, ACADS,
DPY19L2, MAGEB2, CDH18, ASB13, SLFN13, SRP9, SMARCA2, ACAP1, SERPINF1, USP20, CPN2, KBTBD12, EPHA6, SLITRK1, NEUROD2, SNX30, TGM2, MRFAP1L1, ZSCAN20, SOBP, ADAM7, SPRY3, NMNAT1, ANKRD10, ROR2,
ATP10A, RCC2, ANKRD29, TRIB2, LOC93622, SEL1L2, ALKBH1, UQCRHL, NFKBIE, CD248, MAP3K14, RBBP6, ALG3, COL9A3, HSD17B14, DCAF7, RNPEPL1, NXNL2, KLHL36, SH3PXD2B, LANCL2, CTDSP2, S100A2, NFIC, CEPT1,
ZC3H15, INVS, PRDM2, SPRY1, ITSN1, RAB11A, WWP2, MFSD11, ACY1, LAS1L, BIN2, NDP, DCP1A, ARHGAP22, PTPN1, KCTD11, DIO1, ENO1, PDIA4, TFAP2D, ZNF527, CAMTA1, SEC24B, PNPLA7, RBM17,
STMN2, PMAIP1, EPHA4, RMND1, DIS3L, PAOX, ZBTB6, DUSP22, NCALD, TMEM200A, CSPG5, ST6GALNAC2, PIP4K2A, TAOK3, HSDL2, HSD11B1L, AMOTL2, TEKT5, CHRAC1, EML1, PHEX, YTHDF3, SEC23IP, ORMDL2, CYP24A1,
CSPG4, BIRC7, CDT1, ZNF839, AGFG2, GGCT, ZNF835, LZTS1, CAPZA1, LMOD3, TSLIG3B, NUP153, STARD13, MED27, BDKRB1, DTWD1, IGF2BP3, RND1, NXN, PRKCI, ZNF778, ZNF695, NAV1, GXYLT2, NPFFR2,
ATOH8, DMBT1, WTAP, KCNMA1, SH3RF1, MAN1A1, ZNF668, RTKN2, DAGLB, AHNAK, KHDRBS1, ADAMTS2, SGK1, TBCC, MYO9B, DBX2, TAF13, TMEM134, SLC6A3, STMN3, TMED2, CAPN10, CEP250, KSR2, GLYAT,
CFI, QRSL1, SIAH1, ALLC, TMEM87B, GRID2, APOH, LSG1, TBC1D23, NEK11, MRPL19, PYDC2, PHF2, GLI4, CPT2, TG, CFTR, CRLS1, CYB561D2, WDR5, ST6GALNAC6, MYH9, COPS8, PHOX2A, SCAF1,
KCNA4, NAA30, INTS10, PTCH1, MUC13, HOXD10, DAOA, SPOCD1, ABCB4, DPYSL2, TCFL5, MYOM3, PMF1, PATZ1, TSPAN31, BBS5, WDFY4, ABCA12, ABCC3, ASF1B, MN1, NBPF3, TFAP2A, NUDT12, ST14,
TRIM9, ITPR1, KLF10, AUTS2, INPP5F, TUBB3, ATOH1, KLF17, RNF222, UNC13B, ENG, SIRT5, B3GALNT1, ISL1, LRRK2, ZBTB34, RNASEH1, PLEKHA1, RSRC2, NCOA3, CDH7, TWIST1, KCNQ2, NICN1, PARP12,
DYNC2H1, DUS3L, PIRT, NEGR1, BCL2, CXXC1, ZBTB43, MTPAP, ACSM3, CD276, ANKS1A, PLCL1, DAB2IP, RLF, GSG1L, VWA5A, EDEM1, CADM2, CCDC85A, TIMP4, CFDP1, SLC2A9, RAC1, NAALADL2, RPS13,
PKIB, FXN, KCNQ3, DEGS2, SLITRK5, WNT6, FAM3A, PRDM5, TUBB, CEP350, CRADD, SPOCK3, CA8, TCF25, MEIS2, NEUROD1, ERBB4, TPST1, GPR155, TRIM32, INPP5A, MBD5, UQCRC2, TRIM55, GADL1,
NECAP2, NR2F1, KCNJ2, ATP4A, ST3GAL4, NR5A2, SAA1, FBXO7, XYLT1, ETV6, RPS24, NKAIN1, RBKS, PHF13, TNFRSF6B, CYB5D2, MED30, BANP, TOX, CLEC16A, EXT1, ENPP6, SEZ6, ZHX2, NPS,
NKX2-2, FIP1L1, TMEM86B, TRIM68, CLGN, BEGAIN, SERPINE1, BTBD16, TDRD9, TUSC1, OAZ1, RFX8, CEP76, FARSB, HS6ST3, CPO, WSB1, BMS1, EMILIN1, FMN2, DUSP26, LATS2, AK5, IGLL1, SYNPO,
HKDC1, STXBP1, IRF4, DENND3, PPM1D, GNG10, FTL, NAB1, DGKB, TMEM126B, CXCR4, NFKBIZ, SKIL, AGBL2, SLC25A4, TCERG1L, ECT2L, ALKBH6, ATP2B2, TCF7, SGMS1, COIL, CDC7, GCLC, NXT1,
TET3, UBE2V2, MYO6, FMNL2, MBP, RAB42, TNFRSF21, ALDH3A2, PLA2G4A, CAPRIN1, MAP2K5, PPP2R5B, NR4A2, ZNF804A, TTC7A, GBF1, CMTM8, CLIP2, SLC25A18, IL13, TNFRSF12A, MAPK8IP1, NPAS2, PRF1, NFIL3,
HS3ST2, ETFDH, SENP8, MAP3K7, SLC39A13, ZNF609, EIF2B3, AHR, GPAA1, LAT, E2F2, UNC13C, SCAMP1, GALNT7, NUDT9, CDK17, ELOVL4, YES1, GALT, DGKD, IL1RAPL1, AKR1D1, PARD3B, CYP1A1, PLXNA1,
EXOSC2, ADRA2A, EXOC6, SCRG1, SMAD7, AKAP7, OXCT1, SNTG2, SCAND1, GPC1, OXR1, GRHL3, THY1, CCDC85B, AHCYL1, MEGF9, GPR63, MAGI1, KCTD8, ESRRA, RPL38, BCR, ANXA2, TMTC3, PRIMA1,
IGFBP4, XTBD1, NDUFV2, AGTPBP1, WIPF3, PFKFB3, SPAG17, MRPL21, ULK2, RAI2, CDC123, SYVN1, CRCP, SLC10A6, CNTN5, ZNF750, AOAH, COMMD1, PAPOLG, LIFR, PPP6C, FGF14, OR5AS1, APOL5, MYO10,
FKTN, PKP4, COL14A1, CDKN2C, GEMIN6, BPNT1, LRRC36, SETD3, FBXL19, TBC1D5, MALT1, HPD, ADAM22, ZNF383, NCDN, PGS1, ITGB2, CNTLN, MTDH, E4F1, CEBPD, MRPL22, FTH1, SOX11, CBX7,
HNRNPH1, EIF5AL1, CSMD3, SLC30A10, NOL12, SLC9A8, ZNF683, SLC4A5, NEFM, RNF10, DNAJC19, GGCX, HIF1A, SUSD1, SLC39A1, GATAD1, KCTD18, ROBO1, BAZ2A, POU3F1, PRMT6, SCAMP2, MRPS11, ARID1B, PLN,
HMOX2, INTU, TTC14, NUDT13, MELK, DLG5, OSTF1, BEND5, MMP11, NF1, GLIS2, HECW1, HECTD1, UTRN, GPR158, MFGE8, DNAJC25, DNAJC11, PSEN1, FOXF1, GALC, RPS21, BICD2, CDCA7, CTDP1,
CHCHD2, APOA1, CNTNAP5, RALGAPA2, MTA1, CP, EHMT1, TBX15, ZGPAT, PMM2, PCDHB1, INHBA, VAT1L, TRIM7, SLC9A1, DDB2, TMEM121, KIF13A, SLC37A3, EEFSEC, SAMSN1, SLC2A1, DKK1, TMEM98, NFIB,
NCOR2, B3GNT5, ZNF713, KCND3, LRP11, IL31, BCL2A1, ZNF385D, ROPN1L, SLC7A11, TNFAIP1, DYDC2, ANP32A, FZD2, RPUSD4, MICB, TRIM8, CCDC43, STC2, ZNF407, PNRC1, PGC, NKD2, MYO16, FRAT1,
IL1RAP, BPHL, DDO, ANKIB1, EPAS1, FRMD8, FAM184A, ERBB2, TCEA3, CTDSPL, TMEM183A, CPA5, CHST12, MAML2, FIS1, PGPEP1L, TM6SF1, ATF2, VWC2, EEF2, TAS2R38, PPDPF, USP47, CTNNBL1, PARN,
SPSB1, PKN2, RARB, APP, TNFSF4, STS, PGBD3, MRPL35, DDOST, PIK3AP1, VPS45, PLEKHG5, EYA4, TMOD1, ZNF32, PSMB2, ATP6V0A1, PTK2B, GPC6, NGF, RNF144A, SIAH2, CAMK2D, HHEX, SH2D4A,
KCNH2, GDPD5, GNG2, IER5, CLU, ZNF217, NUDT16L1, DAPK1, SUFU, RBMS2, NEK2, ZC3HAV1L, MMP16, ACTR3B, ADO, OXTR, ZMAT2, BNC2, NFYB, GALNTL6, LAX1, CALCA, TSPAN14, ST8SIA6, NYX,
PDE2A, ACSL3, ID2, PUF60, TBPL1, COQ2, BAHD1, SPATA6, GCNT1, SCNN1A, HIP1R, CNBP, ANXA11, BIRC3, ADI1, DIAPH1, SNRNP25, COL9A2, DYM, PID1, ADAMTSL5, CPA4, WDR76, NHS, COX4I1,
LDLRAD2, ARSJ, KLHDC9, WASF2, ORAI1, TMCO5A, SCN3A, ADIPOQ, SEMA6A, BBS10, CD8B, AZIN1, KLF9, G6PD, AIF1L, MBLAC1, CYP2R1, ZFP90, FGD6, RPL29, SLC29A3, ZDHHC17, ANGPTL2, HS1BP3, NCLN,
CISD3, WDR3, GOT1L1, USP24, PI16, C1QTNF7, GABARAPL2, DHRS3, RNF4, VTI1A, PLXDC1, FOXD2, NTF3, TMEM201, PPIG, JARID2, MAPK1, DDI1, NR1H2, FAF2, KRT7, HMG20A, MFN2, NEO1, RNF141,
PDE4D, TMEM181, RRP15, COX4I2, GJA1, ORAI3, ANKRD33B, LRRC31, CBFB, PPARG, XRCC3, ADCYAP1, SASH1, RPTN, ALG10, CTBP2, PLOD1, PTP4A2, FNBP1, SDAD1, RIT2, ASB1, SYCP2L, AGR3, TMEM38B,
KRTAP15-1, ETV1, VAV3, PDK4, SAMD12, CTU1, PSMG3, HERPUD2, PLEKHA2, MAB21L2, PTPRD, TRIM47, UACA, SLC75A1, CCDC154, AIG1, SMTN, CD247, DGCR8, MAPK10, MPO, GAB1, PDCD6, TXNRD1
